GO term: meiotic DNA double-strand break processing
Species: Homo sapiens
Database: Gene Ontology annotations
Description: The cell cycle process in which the 5' to 3' exonucleolytic resection of the DNA at the site of the break to form a 3' single-strand DNA overhang occurs. This takes place during meiosis.
Identifier: GO:0000706
Parent terms: is a DNA double-strand break processing; is a meiotic cell cycle process
Child terms with annotated genes: meiotic DNA double-strand break processing involved in reciprocal meiotic recombination (1)
Aspect: biological process
Evidence codes: IBA biological aspect of ancestor

Genes annotated directly (1):
- SPO11 (SPO11 initiator of meiotic double strand breaks): involved in, IBA

Further genes annotated to more specific terms (1):
- C14orf39 (chromosome 14 open reading frame 39)
